galactosylceramide biosynthetic process
Mus musculus, Gene Ontology annotations

The chemical reactions and pathways resulting in the formation of galactosylceramides, any composed of a ceramide backbone covalently linked to a galactose. The galactose can be sulfated or further elongated with one more monosaccharide often a sialic acid.

Identifier: GO:0006682
Synonyms: gala-series glycosphingolipid biosynthesis; galactosylceramide anabolism; galactosylceramide biosynthesis; galactosylceramide formation; galactosylceramide synthesis
Parent terms: is a galactosylceramide metabolic process; is a glycosphingolipid biosynthetic process; is a galactolipid biosynthetic process; is a ceramide biosynthetic process
Aspect: biological process
Evidence codes: IBA biological aspect of ancestor; IDA direct assay; IEA electronic annotation; IMP mutant phenotype; ISO sequence orthology; ISS sequence or structural similarity

Genes annotated directly (6):
- B3galt1 (UDP-Gal:betaGlcNAc beta 1,3-galactosyltransferase, polypeptide 1): involved in, ISO
- B4galt3 (UDP-Gal:betaGlcNAc beta 1,4-galactosyltransferase, polypeptide 3): involved in, ISO
- Gal3st1 (galactose-3-O-sulfotransferase 1): acts upstream of or within, IDA PMID:10727929 | involved in, IBA
- Fa2h (fatty acid 2-hydroxylase): involved in, IDA PMID:15658937; IMP PMID:18815260; IEA; ISO
- Ugt8a (UDP galactosyltransferase 8A): involved in, ISS; IBA; IEA; ISO
- B3galt2 (UDP-Gal:betaGlcNAc beta 1,3-galactosyltransferase, polypeptide 2): involved in, ISO
